Organism: Gallus gallus
Source: Gene Ontology annotations
Aspect: molecular function
Evidence codes: IBA biological aspect of ancestor

Genes annotated directly (1):
- SLC31A2 (solute carrier family 31 member 2): enables, IBA

Further genes annotated to more specific terms (112):
A0A8V0YDX3, A0A8V0YQG7, A0A8V0YXB0, A0A8V0ZX85, A0A8V1A1B4, ACTN2, AKAP9, ANO9, ARFGAP2, ARPP19, ATP1B1, ATP1B3, ATP2A2, ATP2A3, BCL2, BSND, CABP1, CABP2, CABP4, CACHD1, CACNB4, CACNG1, CACNG2, CACNG3, CACNG4,
CALM1, CAV1, CAV3, CFTR, CHRNA7, COMMD1, DLG1, DPP10, ENSA, FAM155B, FGF12, FGF13, FHL1, FXYD6, GPD1L, GRM3, GRM7, ITPR1, KCNAB1, KCNAB2, KCNB1, KCNB2, KCNE1, KCNE2, KCNE3,
KCNE4, KCNE5, KCNF1, KCNG1, KCNG2, KCNG3, KCNG4, KCNIP2, KCNIP3, KCNIP4, KCNMB1, KCNMB2, KCNMB4, KCNS1, KCNS2, KCNS3, KCNV2, LAMP1, LAMP2, LOC107055327, LRRC26, LRRC52, LRRC55, NEDD4, NEDD4L,
PACSIN3, PCSK9, PDZK1P1, PLN, PRKCB, PTPN3, RASA3, REM1, RRAD, SCN1B, SCN3B, SCN4B, SGK1, SGK3, SLC30A1, SLC9A3R1, SMDT1, SNF8, SNTA1, SPINK5, STAC, STIM1, STIM2, STK39, STOM,
STOML1, STX1A, TMC7, TMEM168, TMEM27, TMPRSS3, TSPAN13, WNK1, WNK2, WNK4, YWHAE, YWHAH

GO term: transporter regulator activity
Binds to and modulates the activity of a transporter.
Identifier: GO:0141108
Parent terms: is a molecular function regulator activity
Child terms with annotated genes: channel regulator activity (107); transporter activator activity (14); transporter inhibitor activity (25)
